Disease: cochlear disease
Species: Homo sapiens
Database: Rat Genome Database disease ontology annotations
Description: Pathological processes of the snail-like structure (COCHLEA) of the inner ear (LABYRINTH) which can involve its nervous tissue, blood vessels, or fluid (ENDOLYMPH).
Identifier: DOID:5463
Synonyms: cochlear diseases
Parent terms: is a inner ear disease
Child terms with annotated genes: Mondini Dysplasia (1)
Evidence codes: EXP inferred from experiment; ISO sequence orthology

Genes annotated directly (7):
- MPV17 (mitochondrial inner membrane protein MPV17): EXP from CTD PMID:18818194
- IL6 (interleukin 6): ISO PMID:29304389
- PCDH15 (protocadherin related 15): EXP from CTD PMID:10978835
- IL1B (interleukin 1 beta): treatment, ISO PMID:29304389
- SYP (synaptophysin): ISO PMID:12429223
- TNF (tumor necrosis factor): ISO PMID:29304389
- SLC17A8 (solute carrier family 17 member 8): ISO PMID:21215254

Further genes annotated to more specific terms (1):
SLC26A4
